regulation of proteasomal protein catabolic process
Saccharomyces cerevisiae S288C, Gene Ontology annotations

Any process that modulates the rate, frequency, or extent of the chemical reactions and pathways resulting in the breakdown of a protein or peptide by hydrolysis of its peptide bonds that is mediated by the proteasome.

Identifier: GO:0061136
Parent terms: is a regulation of protein catabolic process
Regulates: regulates proteasomal protein catabolic process
Child terms with annotated genes: regulation of proteasomal ubiquitin-dependent protein catabolic process (9); negative regulation of proteasomal protein catabolic process (3); positive regulation of proteasomal protein catabolic process (6); regulation of ERAD pathway (1)
Aspect: biological process
Evidence codes: IDA direct assay

Genes annotated directly (2):
- OAZ1 (Oaz1p): involved in, IDA PMID:18089576
- BLM10 (proteasome activator BLM10): involved in, IDA PMID:22025621

Further genes annotated to more specific terms (9):
AMA1, CDC20, CDH1, MND2, PTH2, RPN10, RPN11, RSP5, UBP6
